# pim

Organism: Homo sapiens
Source: Harmonizome dataset GeneRIF Biological Term Annotations
Set type: biological term
Association: gene-biological term associations from literature-supported statements describing functions of genes
Measurement: association by literature curation

Genes (18):
ABL1, AKT1, ATM, BCL2L1, CD1B, CD1E, CDKN1B, CHEK1, EIF4B, FOXP3, IL2RA, JAK2, MDM2, MET, MYC, PIM1, PIM2, PIM3
